Organism: Homo sapiens
Source: miEAA, NPInter precursor

microRNAs (1):
- hsa-mir-6766

microRNA set: NONHSAG000099
